Organism: Homo sapiens
Source: Enrichr library Rummagene signatures
Set type: gene sets mined from supplementary tables of open-access papers
Resource: https://rummagene.com/

Labelled down (541):
AARS1, ABHD11, ACAT2, ACO1, ACO2, ACOT6, ACOT7, ACSBG1, ACTG1, ACTN4, ACTR1A, ACTR2, ACTR3, ADD1, ADD3, AGL, AGO2, AHCYL1, AHSA1, AK3, ALDH5A1, ALDH6A1, ALDOC, AMIGO3, AMPH,
ANK2, ANP32A, ANP32CP, ANXA6, AP1B1, AP1M1, AP2A1, AP2A2, AP2B1, AP2M1, AP3M2, APOO, APPL1, ARF5, ARF6, ARHGAP1, ARHGDIA, ARMC1, ARPC1A, ARPC3, ASRGL1, ATP1B2, ATP2B1, ATP2B2, ATP5F1A,
ATP5F1B, ATP5F1C, ATP6V0A1, ATP6V0D1, ATP6V1A, ATP6V1B2, ATP6V1C1, ATP6V1E1, ATP6V1F, ATP6V1G2, BCAN, BCAP31, BCKDHA, BDH2, BLVRA, BPNT1, BSG, BUB3, BZW1, C1QBP, CA8, CAB39, CACNA2D1, CACYBP, CADM3,
CADM4, CADPS2, CALB1, CALB2, CALM3, CAMK2A, CAND1, CANX, CAP1, CBLN1, CCT2, CCT3, CCT4, CCT5, CCT6B, CCT7, CCT8, CDC37, CDIPT, CDK5, CEP170B, CHCHD3, CKB, CKMT1A, CKMT1B,
CLIC4, CLTC, CNDP2, CNP, CNRIP1, COPA, COPE, COPG2, COPS3, COPS7A, COPS8, CORO1B, CORO1C, COX4I1, COX7A2L, CPPED1, CRKL, CRYM, CS, CSE1L, CSNK2A1, CSNK2A3, CSNK2B, CSRP1, CTBP1,
CUL3, CYFIP1, CYRIA, DARS1, DBI, DBNL, DBT, DCTN1, DDAH2, DDB1, DDX1, DDX17, DDX3X, DHRS7, DHX15, DLAT, DLD, DLG1, DLG4, DNAAF10, DNAJC5, DNM1, DNM1L, DNM2, DNPEP,
DPP3, DPYSL2, DPYSL5, DUSP3, DYNLL2, ECH1, EEF1A2, EEF1G, EEF2, EHD1, EIF3A, EIF3B, EIF3E, EIF3J, EIF4E, EIF4H, ELAVL1, ELAVL3, ENO2, EPDR1, EPHX2, EPRS1, ETFA, EXOC1, FARSA,
FASN, FDPS, FH, FKBP4, FN3KRP, FSCN1, FXYD6, FXYD6P3, G6PD, GALK1, GANAB, GBP1, GBP2, GBP3, GDI1, GDI2, GFAP, GJA1, GLO1, GLRX3, GLS, GLUD1, GLUD2, GLUL, GMDS,
GNAI1, GNAI2, GNAI3, GNAQ, GNAZ, GNB1, GNB5, GPD1L, GPD2, GPHN, GPM6B, GRB2, GSR, GSTP1, GSTZ1, GUK1, GYG1, H2AC20, HAGH, HAPLN1, HARS1, HDGF, HGS, HIBADH, HINT1,
HK1, HMGB1, HMGCL, HNRNPA1, HNRNPA1L2, HNRNPA1L3, HNRNPA2B1, HNRNPA3, HNRNPC, HNRNPCL1, HNRNPCL2, HNRNPCL4, HNRNPD, HNRNPH1, HNRNPK, HNRNPM, HNRNPU, HOMER3, HPRT1, HRG, HSD17B12, HSD17B8, HSP90AB1, HSP90AB3P, HSPA1A,
HSPA2, HSPA4, HSPA4L, HSPA8, HSPA9, HSPH1, HUWE1, IARS2, IDH1, IDH3G, IGSF8, ILF2, IMPA1, INA, INMT, INPP1, INPP5A, ISOC1, ITPR1, ITPR3, IVD, KARS1, KCTD12, KHDRBS1, KHSRP,
KIF5C, KRAS, KTN1, L1CAM, LANCL1, LAP3, LGALSL, LMNB1, LMNB2, LRPAP1, LRPPRC, LSM8, MACF1, MAG, MAN2C1, MANF, MAOB, MAP1A, MAP1B, MAP1LC3A, MAP1LC3B, MAP1LC3B2, MAP2, MAP2K1, MAP2K2,
MAP4, MAPRE3, MAPT, MATR3, MDH2, MGLL, MIF, MSN, MVP, MYG1, MYH14, NAPA, NARS1, NAXE, NCAM1, NDRG1, NDRG2, NDUFA10, NDUFA12, NDUFA6, NDUFA9, NDUFB10, NDUFB6, NDUFB9, NDUFS1,
NDUFS2, NDUFS7, NDUFV1, NDUFV2, NECAP1, NEFH, NEFL, NEFM, NEGR1, NFASC, NIPSNAP3A, NIPSNAP3B, NME3, NNT, NPEPPS, NPTN, NQO1, NRCAM, NSF, OCIAD1, OGDH, OSGEP, OTUB1, P4HB, PACSIN1,
PAFAH1B1, PAFAH1B2, PAFAH1B3, PARK7, PCBP1, PCBP2, PCYOX1, PDHB, PDHX, PEBP1, PFKL, PGAM1, PGAM4, PGAM5, PGLS, PGM1, PHB1, PHB2, PHYHIP, PI4KA, PICALM, PIN1, PITHD1, PITPNA, PITPNM1,
PKM, PLEC, PON1, PON2, PPA1, PPME1, PPP1CA, PPP1R7, PPP2R5C, PPP3CA, PRDX3, PRDX5, PRKAR2A, PRKCSH, PSAT1, PSD3, PSIP1, PSMC1, PSMD1, PSMD12, PSMD13, PSMD2, PSMD3, PSMD5, PTGR2,
PTPRZ1, PVALB, PYGB, PYGL, PYGM, RAB10, RAB11B, RAB1A, RAB2A, RAB3C, RAB6A, RAB6C, RAB6D, RAB7A, RABGGTB, RAD23B, RALA, RAP1GDS1, RBMX, RGN, RHOA, RPL12, RPRD1B, RPS19, RPS2,
RPS3A, RPS4X, RRAS, RTCA, RTCB, RTN1, RTN4, RTRAF, S100A14, SAE1, SCCPDH, SCP2, SCRN1, SDHA, SDHB, SEC22B, SEPTIN3, SEPTIN4, SEPTIN5, SEPTIN6, SEPTIN7, SEPTIN8, SET, SETSIP, SGTA,
SH3GL2, SH3GLB2, SKIC8, SLC12A5, SLC17A7, SLC1A2, SLC1A6, SLC25A11, SLC25A22, SLC25A3, SLC25A4, SLC25A5, SLC2A14, SLC2A3, SLC4A10, SNAP25, SNAP91, SNCB, SNRNP200, SNX2, SPAG8, SPTAN1, SPTBN1, SRM, SRSF7,
STIP1, STRAP, STX12, STX1A, STXBP1, STXBP5, SV2A, SYN1, SYN2, SYNJ1, SYP, SYT1, TARDBP, TBCD, TCEA1, TCP1, THOC5, TIPRL, TMED9, TNC, TNR, TPD52, TPI1, TPP2, TPPP,
TPR, TSN, TST, TUBA1B, TUBA4A, TUBB, TUBB3, TUBB4A, TWF1, TXNDC12, TXNL1, UBA1, UBE2I, UBR4, UCHL3, UQCRC1, UQCRC2, USO1, USP5, USP9X, VARS2, VAT1L, VCAN, VDAC3, VIM,
VPS26A, VPS29, VPS35, VSNL1, WARS1, WDR1, XPNPEP1, XPO1, XPO5, XPO7, YWHAB, YWHAG, YWHAH, YWHAQ, YWHAZ, ZNF207

Set: PMC5811643-DataSheet2.XLSX-Dataset down-Name Of Dataset Down
Study: PMC5811643
